Organism: Homo sapiens
Source: Enrichr library Virus-Host PPI P-HIPSTer 2020
Set type: human proteins that interact, or are predicted to interact, with a virus or viral protein
Resource: http://phipster.org/

Genes (26):
STAT3, SRC, VHL, ELAVL1, ATM, PPARG, FN1, YWHAE, ESR1, YWHAH, YWHAG, SUMO2, NR4A1, RBL1, BRCA1, APP, SFN, STAT1, RARA, GRB2, NR3C1, YWHAQ, YWHAZ, RB1, AR,
YWHAB

Set: Mamastrovirus 1 Non-structural protein
